Set: Flavoprotein pyridine nucleotide cytochrome reductase
Species: Homo sapiens
Database: Harmonizome dataset InterPro Predicted Protein Domain Annotations
Link: https://www.ebi.ac.uk/interpro/entry/IPR001709
Set type: protein domain
Association: protein-protein domain associations by sequence similarity to domain signatures
Measurement: association by computational motif search

Genes (9):
- CYB5R1 (cytochrome b5 reductase 1)
- CYB5R2 (cytochrome b5 reductase 2)
- CYB5R3 (cytochrome b5 reductase 3)
- MTRR (5-methyltetrahydrofolate-homocysteine methyltransferase reductase)
- NDOR1 (NADPH dependent diflavin oxidoreductase 1)
- NOS1 (nitric oxide synthase 1)
- NOS2 (nitric oxide synthase 2)
- NOS3 (nitric oxide synthase 3)
- POR (cytochrome p450 oxidoreductase)
